Organism: Xenopus tropicalis
Source: Gene Ontology annotations
Aspect: molecular function
Evidence codes: IBA biological aspect of ancestor; IEA electronic annotation

Genes annotated directly (3):
- dio3 (deiodinase, iodothyronine, type 3): enables, IEA; IBA
- dio1 (deiodinase, iodothyronine type 1): enables, IEA; IBA
- dio2 (deiodinase, iodothyronine, type 2): enables, IEA; IBA

GO term: thyroxine 5'-deiodinase activity
Catalysis of the reaction: 3,3',5-triiodo-L-thyronine + iodide + acceptor + H+ = L-thyroxine + acceptor-H2.
Identifier: GO:0004800
Synonyms: outer ring-deiodinating pathway; thyroxine 5' deiodinase activity
Parent terms: is a oxidoreductase activity, acting on X-H and Y-H to form an X-Y bond
